Disease: hyper-IgM syndrome type 2
Species: Homo sapiens
Database: GenCC gene-disease validity submissions
Identifier: MONDO:0011528

Genes (1):
- AICDA (activation induced cytidine deaminase): definitive (autosomal recessive, Ambry Genetics); definitive (autosomal recessive, ClinGen) PMID:10373455 PMID:10950930; definitive (autosomal dominant, ClinGen) PMID:10373455 PMID:10950930; strong (autosomal recessive, Labcorp Genetics (formerly Invitae)) PMID:11007475 PMID:11112359; 2 more
